# glucocorticoid receptor signaling pathway (GO:0042921)

Organism: Homo sapiens
Source: miEAA, GO Annotations indirect mature

microRNAs (259):
hsa-miR-4665-5p hsa-miR-1252-3p hsa-miR-548j-3p hsa-miR-4699-3p hsa-miR-561-5p hsa-miR-4476 hsa-miR-6894-5p hsa-miR-3173-3p hsa-miR-124-3p hsa-miR-664b-3p hsa-miR-196a-3p hsa-miR-203a-3p hsa-miR-30d-3p hsa-miR-660-5p hsa-miR-6777-5p hsa-miR-628-5p hsa-miR-548d-3p hsa-miR-5696 hsa-miR-1237-5p hsa-miR-19a-5p hsa-miR-331-3p hsa-miR-181a-2-3p hsa-miR-448 hsa-miR-663a hsa-miR-4697-5p
hsa-miR-3175 hsa-miR-507 hsa-miR-637 hsa-miR-5197-3p hsa-miR-7157-5p hsa-miR-485-3p hsa-miR-2113 hsa-miR-6738-5p hsa-miR-583 hsa-miR-142-3p hsa-miR-6785-5p hsa-miR-8085 hsa-miR-195-5p hsa-miR-122-5p hsa-miR-6732-5p hsa-miR-6878-5p hsa-miR-3680-3p hsa-miR-3662 hsa-miR-625-5p hsa-miR-4534 hsa-miR-4750-3p hsa-miR-6876-5p hsa-miR-557 hsa-miR-6830-5p hsa-miR-296-3p
hsa-miR-1225-3p hsa-miR-4310 hsa-miR-4488 hsa-miR-216a-5p hsa-miR-1343-3p hsa-miR-4748 hsa-miR-320a-3p hsa-miR-548am-3p hsa-miR-5087 hsa-miR-488-3p hsa-miR-3618 hsa-miR-1245b-3p hsa-miR-4644 hsa-miR-186-3p hsa-miR-3646 hsa-miR-4533 hsa-miR-766-5p hsa-miR-877-3p hsa-miR-107 hsa-miR-497-5p hsa-miR-3177-5p hsa-miR-5583-5p hsa-miR-3202 hsa-miR-330-3p hsa-miR-1909-3p
hsa-miR-31-5p hsa-miR-6730-5p hsa-miR-486-3p hsa-miR-1253 hsa-miR-548aq-3p hsa-miR-4428 hsa-miR-153-5p hsa-miR-4779 hsa-miR-590-3p hsa-miR-6134 hsa-miR-6846-5p hsa-miR-516a-5p hsa-miR-1180-5p hsa-miR-6870-5p hsa-miR-4649-3p hsa-let-7a-2-3p hsa-miR-4763-3p hsa-miR-92a-2-5p hsa-miR-32-3p hsa-miR-1289 hsa-miR-3150b-3p hsa-miR-4768-3p hsa-miR-33b-5p hsa-miR-101-3p hsa-miR-6787-5p
hsa-miR-3688-5p hsa-miR-548h-3p hsa-miR-3657 hsa-miR-3942-3p hsa-miR-33a-5p hsa-miR-6842-5p hsa-miR-7111-5p hsa-miR-412-3p hsa-miR-1266-5p hsa-miR-4447 hsa-miR-4669 hsa-miR-4729 hsa-miR-4472 hsa-miR-149-3p hsa-miR-218-5p hsa-miR-324-3p hsa-miR-1250-3p hsa-miR-586 hsa-miR-6883-5p hsa-miR-6721-5p hsa-miR-4728-5p hsa-miR-193b-3p hsa-miR-4739 hsa-miR-608 hsa-miR-3179
hsa-miR-342-3p hsa-miR-1914-3p hsa-miR-3620-3p hsa-miR-6766-5p hsa-miR-7847-3p hsa-miR-3148 hsa-miR-4525 hsa-miR-186-5p hsa-miR-5192 hsa-miR-92a-3p hsa-miR-548ae-3p hsa-miR-4666a-3p hsa-miR-15a-5p hsa-miR-4749-5p hsa-miR-153-3p hsa-miR-6852-5p hsa-miR-205-5p hsa-miR-149-5p hsa-miR-4306 hsa-miR-2681-5p hsa-let-7e-5p hsa-miR-4723-5p hsa-miR-665 hsa-miR-18a-3p hsa-miR-6771-3p
hsa-miR-6742-3p hsa-miR-6716-3p hsa-miR-5591-3p hsa-miR-664a-3p hsa-miR-16-5p hsa-miR-6865-3p hsa-miR-1182 hsa-miR-539-3p hsa-miR-6823-5p hsa-miR-548ah-3p hsa-miR-4267 hsa-miR-891a-3p hsa-miR-1207-5p hsa-miR-4693-3p hsa-miR-6783-5p hsa-miR-4311 hsa-miR-548x-3p hsa-miR-1910-5p hsa-miR-6783-3p hsa-miR-5681a hsa-miR-6782-5p hsa-miR-4784 hsa-miR-3129-3p hsa-miR-3149 hsa-miR-1-3p
hsa-miR-424-5p hsa-miR-7154-3p hsa-miR-6825-5p hsa-miR-548z hsa-miR-4695-3p hsa-miR-4303 hsa-miR-127-5p hsa-miR-32-5p hsa-miR-5100 hsa-miR-4706 hsa-miR-98-5p hsa-miR-939-3p hsa-miR-1276 hsa-miR-6731-5p hsa-miR-484 hsa-miR-185-5p hsa-miR-648 hsa-miR-377-3p hsa-miR-198 hsa-miR-3664-3p hsa-miR-4652-3p hsa-miR-6512-5p hsa-miR-4468 hsa-miR-5010-5p hsa-miR-7110-5p
hsa-miR-4756-5p hsa-miR-4743-3p hsa-miR-1275 hsa-miR-221-3p hsa-miR-548ac hsa-miR-5194 hsa-miR-34b-3p hsa-miR-876-3p hsa-miR-6793-3p hsa-miR-3613-5p hsa-miR-1321 hsa-miR-579-3p hsa-miR-6838-3p hsa-miR-450b-5p hsa-miR-6848-5p hsa-miR-103a-3p hsa-miR-135b-3p hsa-miR-609 hsa-miR-3190-3p hsa-miR-4518 hsa-miR-6838-5p hsa-miR-423-3p hsa-miR-2278 hsa-miR-5698 hsa-miR-324-5p
hsa-miR-19b-2-5p hsa-miR-4464 hsa-miR-30c-5p hsa-miR-4708-3p hsa-miR-19b-1-5p hsa-miR-598-3p hsa-miR-1908-5p hsa-miR-7162-3p hsa-miR-6722-3p hsa-miR-30a-3p hsa-miR-6849-3p hsa-miR-548bb-3p hsa-miR-765 hsa-miR-6752-5p hsa-miR-4651 hsa-miR-875-3p hsa-miR-144-3p hsa-miR-5692a hsa-miR-148a-5p hsa-miR-6756-5p hsa-miR-3116 hsa-let-7g-3p hsa-miR-6889-5p hsa-miR-6891-5p hsa-miR-222-3p
hsa-miR-15b-5p hsa-miR-3141 hsa-miR-548aj-3p hsa-miR-4642 hsa-let-7b-5p hsa-miR-7854-3p hsa-miR-6124 hsa-miR-7114-3p hsa-miR-30e-3p
